miR-520c
Homo sapiens, miRecords validated targets

Validated targets (1):
- CD44 (CD44 molecule (IN blood group)): PMID 18193036
